endosomal vesicle fusion
Drosophila melanogaster, Gene Ontology annotations

The homotypic fusion of endocytic vesicles to form or add to an early endosome.

Identifier: GO:0034058
Synonyms: endosome vesicle fusion
Parent terms: is a vesicle fusion
Aspect: biological process
Evidence codes: IBA biological aspect of ancestor; IDA direct assay; IEA electronic annotation; IGI genetic interaction; IMP mutant phenotype; NAS non-traceable author statement

Genes annotated directly (12):
- lt (light): involved in, NAS PMID:24554766; IMP PMID:27253064; IEA; IBA
- Rbsn-5 (Rabenosyn-5): involved in, IMP PMID:18685079
- Syx7 (Syntaxin 7): involved in, IMP PMID:18685079
- Vps11 (Vacuolar protein sorting 11): involved in, NAS PMID:24554766; IMP PMID:27253064
- Vps45 (Vacuolar protein sorting 45): involved in, IMP PMID:18685079
- Rab5 (Rab5): involved in, IMP PMID:18685079; IMP PMID:27253064
- Vps16A (Vacuolar protein sorting 16A): involved in, NAS PMID:24554766; IMP PMID:27253064; NAS PMID:27253064
- Vps39 (Vacuolar protein sorting 39): involved in, NAS PMID:24554766; IMP PMID:27253064
- Rab7 (Rab7): involved in, IGI with Vps8 PMID:27253064
- car (carnation): involved in, NAS PMID:24554766; IMP PMID:27253064; NAS PMID:27253064
- dor (deep orange): involved in, NAS PMID:24554766; IMP PMID:27253064; NAS PMID:27253064
- Vps8 (Vacuolar protein sorting 8): involved in, IDA PMID:27253064; IGI with Rab7 PMID:27253064; NAS PMID:27253064; IBA

Complexes and other annotated entities (2):
- CORVET tethering complex: involved in, NAS PMID:27253064
- HOPS tethering complex: involved in, NAS PMID:24554766
